# hb (hunchback)

Organism: Drosophila melanogaster
Source: ChIP-Atlas target genes
Method: ChIP-seq peaks within 1 kb of the transcription start site, averaged over public experiments; at most 1,000 genes are listed

Genes ranked by mean peak score (1000):
ORY, SdhAL, CG2201, cib, dac, bmm, Tdrd3, insv, Elba2, bun, run, Pde11, CG15160, fry, CG16717, CG42763, CG42762, Stat92E, kni, ago, Sec23, MTA1-like, CG34266, CG17078, esg,
CG12679, Trf4-1, neur, hyx, wb, Fitm, AlaRS-m, Gnpnat, CG16815, eIF4G2, CG33111, CG13716, Ac78C, zen, cic, Ppa, IFT46, Rgl, CG1354, bnk, disco-r, mas, CG43131, pdm2, CG6340,
Brd, CG18063, Nin, DEF8, shg, cpa, Raf, Clamp, spir, hydra, SkpA, Hmt4-20, CG8773, CG44439, mRpS31, hzg, imd, Dp1, klar, BORCS6, nrv2, Kr, Pten, Fur1, dsh,
mxt, CG11927, retn, salr, CG14926, ed, eve, aqz, ND-13A, Msp300, Rh5, smo, l(1)sc, PNPase, Gprk2, Naa80, MED6, RpL18A, MESR4, sqd, rin, nub, usp, CG4313, Actn,
CG11601, oc, E(spl)m4-BFM, Mettl3, KrT95D, CG11964, mip40, Tab2, fmt, mirr, wake, TAF1B, Invadolysin, Ubr1, Panx, CG9485, CG32243, CG11357, Gli, Ack-like, pcs, CG5888, Alh, CG31809, Lnk,
rdx, hb, lin-28, CG32772, bol, Sema1b, HPS4, CG42561, ctrip, Set8, Gp150, Hsc70-4, CG1910, Sox21a, scyl, Mgtor, sgg, cl, CG7382, simj, CG13287, wol, Scgalpha, Egfr, CG9948,
CG10077, CG13465, Nrt, CG34214, cmb, CG14478, kuk, toc, aurB, Stam, Svil, Plc21C, east, Bulli, CG10147, chif, DMAP1, Tcs1, Polr3K, Rga, Atu, Mcm5, Art1, eas, Pdk1,
mgl, drm, mRpL52, CG12107, Pex19, velo, Sbds, lobo, CG13653, Ugt316A1, Sfxn2, BTBD9, Atg8a, CG1620, pzg, CG12974, Corp, sdt, RpL40, CG3702, Dyb, DUBAI, Nsun5, CG42359, GCS2beta,
CG5131, brat, rib, Psc, mRpL2, FoxK, mth, Trx2, Ptpmeg, Vml, Grp170, His1:CG33813, His1:CG31617, nero, how, heph, Imp, CG13711, SIDL, CG12241, E2f1, SKIP, blot, Not1, Nt5c,
Cyp4g1, CG32816, CG2059, CG1677, ThrRS, Patsas, sty, RpL22, CG12115, CG12057, tsh, dpp, CG15625, mbc, Nup98-96, hoip, Pka-C1, MED24, CAH3, Nhe2, CG46307, Ser, RpS5a, Nek2, ph-p,
if, rod, pygo, corto, CG9171, TfAP-2, Tre1, Gr5a, mtd, Ssdp, Hrb98DE, CG7985, psq, crok, CG6583, scny, TM9SF2, Fs(2)Ket, Xrp1, pnt, Klp10A, CG43725, CDK2AP1, numb, sif,
CG46320, nocte, CG2889, Neu2, Synd, siz, CG44290, chn, dpr4, jing, Rac2, CG33298, lola, lawc, mAChR-A, alpha-Man-IIa, Task7, CG34007, Sod3, CG9399, CG43072, kibra, hth, toy, Lim1,
melt, alphaTub84B, Tailor, CG5902, CG13603, vg, pum, PlexA, Eip93F, Dek, Pzl, lov, CG4440, CG12702, Letm1, Ir60b, shn, GstE14, CG4679, dco, ft, Orp8, Ubc6, His1:CG33864, His1:CG33849,
His1:CG33846, His1:CG33843, His1:CG33840, His1:CG33837, pyr, emc, AGO2, Clc, CG6951, CG17233, Tsp42Ee, Tsp42Ed, milt, CenG1A, cad, His1:CG33804, His1:CG33801, Gasp, Csp, CG11523, CG15628, CG14492, sca, shep, sky,
His1:CG33852, His1:CG33807, skd, Slik, Rpn8, Chpf, mute, Ufm1, CG30015, mamo, DCP2, PsGEF, Pkn, Lrt, PyK, Polr3F, His1:CG33861, His1:CG33858, His1:CG33855, Tlk, corn, Dph2, CG14860, CG4455, cas,
Dmtn, N, pnr, mid, lilli, CG12391, spi, msb1l, CG15482, Cph, Dsp1, spn-A, ScsbetaA, Rpp14b, Rpp14a, CG7950, Jhbp2, px, Rab5, CG11362, Axud1, Atpalpha, ckn, SecCl, NHP2,
DIP1, kkv, rpr, Sema2a, CG32485, CG14185, SoxN, stet, rdhB, yellow-e2, Trp1, CG15382, gro, kmr, chinmo, bbx, Drak, HipHop, CG14073, tal-AA, tal-3A, tal-2A, tal-1A, CG13506, tara,
Dp, mRNA-cap, Polr2G, CG13204, mars, Src64B, gcm2, Drat, CG43447, hid, Taf4, mod(mdg4), NetA, croc, Polr1D, heca, fray, CG7694, dup, Ubc2, SRPK, adp, PIG-B, Mabi, CG5742,
CG32263, rut, Nf1, cnc, GstS1, Wbp2, Galphai, CG31288, CG10948, l(1)10Bb, Gapvd1, Lgr4, CG32365, apt, CG2915, pros, CG14797, kdn, ND-B16.6, CG34386, Shrm, LRP1, CG14757, vlc, trh,
TwdlB, gish, pre-mod(mdg4)-Y, pre-mod(mdg4)-X, pre-mod(mdg4)-W, pre-mod(mdg4)-V, pre-mod(mdg4)-U, pre-mod(mdg4)-E, pre-mod(mdg4)-C, pre-mod(mdg4)-AE, pre-mod(mdg4)-AD, pre-mod(mdg4)-AB, muc, msopa, gus, fzr, alph, XNP, RhoGAP19D, Reph, His1:CG33834, CG5116, CG42488, ncm, NimC4,
ph-d, fdl, Trl, CG42507, His3.3B, mRpS6, Cip4, dos, ab, orion, TpnC73F, Syp, Pop5, Lam, Hel25E, Cyp6d5, CG10887, Mmp2, larp, Cyp4g15, stwl, kuz, CG3919, Gug, CG6983,
Glut4EF, bur, Sox102F, Mcm10, CG8620, Nadk1a, CG3386, CG32982, CycB3, Art4, fand, CG6191, CG45088, boi, Rad60, EloA, CG12730, wech, fne, djl, dj, Unr, Kif3C, CG6791, CG5056,
CG11178, SteXh:CG42398, tna, Hrb87F, B52, brwl, PIG-Wb, Nepl7, Gk2, PolH, CheB93a, CG16813, bab2, OtopLa, sqz, TwdlM, shot, SmB, Nup153, KdelR, CG9784, CG3638, CG13895, Atox1, pAbp,
ftz, Adk3, CtBP, CG8031, Tom, CG13917, eIF4H1, ND-20L, CG34015, CG30338, CG1902, CG12863, Agpat1, kek4, Wdr62, Incenp, Br140, Mkp3, CG43711, Bsg, tko, sli, pit, mam, Vti1b,
Vha100-2, S6kII, Rho1, Rbfox1, RN-tre, Lk6, CG42404, Amt, CG13930, CG10949, Arpc2, LysD, COX7AL2, crb, CG5715, trbd, ewg, dmt, RhoGAPp190, CG6700, CG14325, mus301, Setx, sick, Mbs,
kirre, CG31710, CycE, senju, link, l(2)SH0834, ktub, eRF1, eIF3h, Sap130, Sam-S, Roc1a, Rbbp5, Nhe1, Fibp, EndoA, Eip75B, Deaf1, Cdk5alpha, CG42346, CG3744, CG33096, CG33095, CG31381, CG2211,
CG14323, CG14292, CG11089, Atg1, CG5114, Mat89Ba, abd-A, Ubi-p63E, CG32264, Nlg4, Eato, CG16890, mys, fs(1)h, Diap1, mtgo, scramb1, par-1, p47, mei-W68, Rnf146, Hex-A, Fim, CG9663, CG6937,
CG44838, CG34353, CG3434, CG33774, CG33107, CG3277, CG14322, CG10321, dikar, salm, nab, Sry-alpha, CG43736, CG34433, l(3)L1231, Kpc2, hrg, CG32813, fkh, tutl, His1:CG33831, His1:CG33828, His1:CG33825, His1:CG33822, His1:CG33819,
His1:CG33816, His1:CG33810, tty, iPLA2-VIA, fliI, cher, Tctp, Su(var)205, Ssb-c31a, SdhC, Nxt1, Esp, Ect3, E(spl)malpha-BFM, Ciz1, CG46428, CG14480, homer, Ten-a, Liprin-alpha, Top3alpha, SmydA-8, insb, Usp15-31, Pvf3,
Frq2, CG14837, trn, sdk, rho-7, pb, mts, grsm, ena, dbr, Treh, Spc25, PCB, Non2, Mrtf, Eaf, CG8298, CG43901, Nt5b, CG2924, Abcd3, CG8034, I-2, CG3502, Abd-B,
crp, sina, pyd, csw, Men-b, Der-1, Cfp1, CG6244, CG5004, Aladin, His4:CG33909, His4:CG33905, His4:CG33903, His4:CG33901, His4:CG33889, His4:CG33887, His4:CG33885, His4:CG33883, His4:CG31611, His3:CG33866, His3:CG33863, His3:CG33860, His3:CG33857, His3:CG33854, His3:CG33851,
His3:CG33848, His3:CG33845, His3:CG33842, His3:CG33839, His3:CG33836, His3:CG33833, His3:CG33830, His3:CG33827, His3:CG33824, His3:CG33821, His3:CG33818, His3:CG33815, His3:CG33812, His3:CG33809, His3:CG33806, His3:CG33803, His3:CG31613, SNF4Agamma, HmgD, Iris, CG4577, RpS2, zfh1, hry, smg,
scb, pdgy, kel, baz, Ucp4A, Nhe3, LIMK1, CG9705, CG8142, CG5731, CG5087, CG31949, CG31688, CG16781, CG14937, mus302, gpp, Larp4B, kis, RpL13, Dref, miple2, ich, ham, bon,
Su(P), Su(H), Rap1, Pus1, Myo10A, Ilp3, CdGAPr, CRMP, CIAPIN1, CG44001, CG44000, CG4101, CG33995, CG31650, CG12581, CG10466, Arl4, Antp, AcCoAS, rho, PSMG1, CG10979, mwh, LysB, E(Pc),
bard, CG44227, CG33120, CG17321, CG11700, stc, mRpL43, loco, lin, goe, chb, beat-VI, Sxl, Pngl, Pitslre, Pisd, Pif1B, Pif1A, Pgi, Moe, IntS3, HnRNP-K, Cyt-c-p, CG8677, CG7565,
CG6051, CG4042, CG30183, CG12818, Bruce, Atg6, dnc, ITP, grh, eIF4G1, dve, y, sv, fog, Usp10, Sas10, CG9815, CG3793, CG15930, CG13063, CG13043, CG6118, CG43351, CG13713, LysE,
yellow-g, dia, Rhau, Pde8, nuf, glo, cv-2, Wdr33, Rad23, OdsH, Ldh, Klp98A, Hsp70Ba, Cp110, COX5A, CG43245, CG2182, CG12576, Best2, fax, Smg5, Lerp, IntS12, Dark, Paip1,
Ance, ebd2, Hrb27C, Fbxl7, CG4646, CG17059, zld, scrib, mahe, lap, hep, Toll-6, Tet, Sox14, Ndf, LeuRS-m, Itgbn, GV1, Fnta, Dhc64C, Cpsf6, CG9863, CG8003, CG42238, CG3655,
CG32066, CG15822, CG10055, zfh2, twi, CG32767, CG15478, rdgA, alpha-Man-Ia, Sema1a, CG43255, CG42740, CG42671, CG3124, CG2909, CG2217, CG17764, atlas, zen2, elav, egr, ec, eEF1beta, Zdhhc8, Tdg,
Tep1, Sp1, Slip1, Pur-alpha, Psi, ND-20, Hr3, Galphao, CG46466, CG2444, CG12912, BCL7-like, uif, ASPP, nAChRalpha6, CG13293, CG1324, gogo, meru, CG2162, TwdlN, CycG, noc, D2hgdh, sstn
